Organism: Mus musculus
Source: DIANA-TarBase v9

Targets supported by HITS-CLIP (5):
Myo10, Mrps25, Paxip1, Sltm, Kmt2a

microRNA: mmu-miR-493-3p
